Organism: Drosophila melanogaster
Source: FlyBase gene groups

Members (3):
- amx (almondex)
- bisc (biscotti)
- amrt (amaretto)

Gene group: Tm2 domain containing proteins (TM2D)
Identifier: FBgg0001777
